# CA3

Organism: Homo sapiens
Source: Harmonizome dataset Pathway Commons Protein-Protein Interactions
Set type: interacting protein
Association: protein-protein associations from low-throughput or high-throughput protein-protein interaction data
Measurement: association by data aggregation

carbonic anhydrase III. Carbonic anhydrase III (CAIII) is a member of a multigene family (at least six separate genes are known) that encodes carbonic anhydrase isozymes. These carbonic anhydrases are a class of metalloenzymes that catalyze the reversible hydration of carbon dioxide and are differentially expressed in a number of cell types. The expression of the CA3 gene is strictly tissue specific and present at high levels in skeletal muscle and much lower levels in cardiac and smooth muscle. A proportion of carriers of Duchenne muscle dystrophy have a higher CA3 level than normal. The gene spans 10.3 kb and contains seven exons and six introns. [provided by RefSeq, Oct 2008] (NCBI Entrez Gene Database, 761)

Genes (1):
- BAG3 (BAG cochaperone 3)

Link: http://www.ncbi.nlm.nih.gov/gene/761
